Disease: Brain Edema
Species: Homo sapiens
Database: Comparative Toxicogenomics Database
Identifier: MESH:D001929

Therapeutic target genes (3):
- MMP9 (matrix metallopeptidase 9): PMID 15529013
- NTN1 (netrin 1): PMID 29162556
- PLAT (plasminogen activator, tissue type): PMID 29651748

Marker or mechanism genes (6):
- MYL9 (myosin light chain 9): PMID 17419808
- MYLK (myosin light chain kinase): PMID 19943851
- NOS2 (nitric oxide synthase 2): PMID 19374494
- PLAU (plasminogen activator, urokinase): PMID 11677890
- S100B (S100 calcium binding protein B): PMID 19027832
- TNF (tumor necrosis factor): PMID 21276434
